Organism: Homo sapiens
Source: Orphanet rare diseases and associated genes

Associated genes (1):
- FREM1 (FRAS1 related extracellular matrix 1): disease-causing germline mutation(s) (loss of function), PMID:20301721

Disease: Oculotrichoanal syndrome
Oculotrichoanal syndrome is a form of rare, multiple congenital anomalies/dysmorphic syndrome characterized by a combination of various nose, eye, gastrointestinal and genitourinary abnormalities. Clinical presentation is variable and often includes bifid and broad nasal tip, aberrant anterior hairline, coloboma, cryptophthalmos or unilateral anophthalmia, anal anomalies, and omphalocele. Intelligence and global development is normal.
Identifier: ORPHA:2717
Parent terms: is a Syndromic eyelid coloboma; is a Multiple congenital anomalies/dysmorphic syndrome without intellectual disability; is a Genetic multiple congenital anomalies/dysmorphic syndrome without intellectual disability
